# GOBP_MESENDODERM_DEVELOPMENT

Organism: Mus musculus
Source: MSigDB 2026.2.Mm, GO biological process

mesendoderm development

Members (6):
Bmpr1a, Smim43, Nodal, Zfp36l1, Apela, Fgf8

Exact source: GO:0048382
